Organism: Homo sapiens
Source: Rat Genome Database disease ontology annotations
Evidence codes: EXP inferred from experiment; IAGP association of genotype and phenotype; IDA direct assay

Genes annotated directly (11):
- BHMT (betaine--homocysteine S-methyltransferase): EXP from CTD PMID:17376725
- EP300 (EP300 lysine acetyltransferase): IAGP from ClinVar PMID:25741868
- ERF (ETS2 repressor factor): IAGP from ClinVar
- F2 (coagulation factor II, thrombin): IAGP from ClinVar PMID:20301327
- MED13L (mediator complex subunit 13L): IAGP from ClinVar
- MTHFD1 (methylenetetrahydrofolate dehydrogenase, cyclohydrolase and formyltetrahydrofolate synthetase 1): EXP from CTD PMID:15633187
- NOS3 (nitric oxide synthase 3): EXP from CTD PMID:11354626
- OPA1 (OPA1 mitochondrial dynamin like GTPase): IAGP from ClinVar PMID:17722006
- PROC (protein C, inactivator of coagulation factors Va and VIIIa): susceptibility, IDA PMID:9855597
- SCN2A (sodium voltage-gated channel alpha subunit 2): IAGP from ClinVar PMID:25741868
- TRIO (trio Rho guanine nucleotide exchange factor): IAGP from ClinVar PMID:23033978

Disease: placental abruption
A placenta disease that is characterized by separation of the placental lining from the uterus of the mother.
Identifier: DOID:9667
Synonyms: abruptio placenta; abruptio placentae; placental abruptions
Parent terms: is a placenta disease; is a Obstetric Labor Complications
